microRNA set: Digestion of dietary lipid
Species: Homo sapiens
Database: miEAA, miRPathDB Reactome mature

microRNAs (1):
hsa-miR-335-5p
